NPAS4 (neuronal PAS domain protein 4)
Homo sapiens, ChEA3 tissue library, urinary

Content: genes co-expressed with the factor in samples of this tissue

Co-expressed genes (300):
HOXC6, HOXC5, DLG4, PIANP, ATAT1, SMARCD3, GPR173, HOXD10, SCX, UNCX, HOXC4, CNTFR, EYA1, PLPPR3, SRF, MAGED4B, ADGRG2, SIX5, ADAMTS10, GDNF, CDH24, ST8SIA2, GABBR1, PRRT2, JUND,
SYNGAP1, HOXA5, B4GALNT4, ELAVL4, H2BW2, KCNN1, C20orf96, HOXC10, MEIS1, MRPS21P7, ANO8, ZSCAN1, BRSK1, PCBP4, MMP23B, ATXN7L2, COL13A1, NPIPP1, SHD, UBALD1, ECEL1, ARHGAP33, AGER, REC8, PLA2G4B,
MEX3A, RRP7BP, FTH1P6, HOXD9, MATCAP1, COL9A2, ST6GALNAC4P1, EFS, AL513523.1, AL513523.2, MEIS2, MEOX1, SOBP, DTX3, TNFRSF25, HOXB5, PABPN1, SIX2, SCNN1D, IKZF4, RP11-1212A22.4, PCDHGC3, NNAT, C1QTNF4, AKAP8L,
PAX2, AC139712.2, PLEKHG2, PTMS, RP11-129O7.2, ROR2, KCNAB3, NFATC4, FAM156B, FBN3, FGF17, SSBP3, BMPER, LPAR2, TTC28, SHISA8, HOXC8, BGLAP, NPW, NOVA1, MEF2B, PCDH15, IP6K2, OR51A3P, HOXC9,
PLEKHG4B, MDK, NR2F1, HOXA4, RNF44, TRPM5, EVL, AC009336.19, NPIPA1, ARC, APBB3, CHRNA7, BOC, RP11-404J24.1, CACNB1, MIB2, GNB3, SHC2, AC138969.4, CH17-5A7.1, CTD-2521M24.13, HOXD4, HOXA2, HOXD11, CACNB3,
SSBP4, SLC22A17, CHRNA1, RP11-631M6.2, IZUMO4, DMPK, TSPOAP1, ERF, NLGN2, ZNF385C, TRIM45, RP11-281O15.7, LRRC4B, CROCC, GTF2IRD1, NPIPA7, CDH15, USP42, PTOV1, COL9A1, DISP3, PCED1A, MFAP2, CLASRP, RTL5,
LUC7L, PRR36, ADGRL1, LY6H, CCDC154, IL11RA, FAM193B, ATN1, GLI1, AC108448.2, OR7E28P, NPIPB11, RARA, UNK, RP11-231C14.4, BAHCC1, HEXD, SEPTIN5, ZNF362, TRABD2B, EBF4, TBKBP1, CEACAM19, LRFN5, RP11-57G22.1,
NAB2, NPIPA3, RP11-213G2.5, RP11-129I12.3, MSI1, SLIT1, DMRT3, MEIS3, OR52R1, TTC24, COL2A1, OR51A7, CRTC1, SLC26A10P, TGIF2, ZNF276, ITGA8, RSPO1, ZNF423, HOXA3, TSPYL2, LUC7L3, PDCD7, TEAD2, CDK3,
KCNH2, CDK10, RPS15AP6, CNIH2, NUP58P1, CITED1, FBLN7, SEPTIN6, CCT8L1P, NPR2, OR6V1, TCF7L1, CES5AP1, CTD-2369P2.12, FGD1, COL11A2, PKMP3, RP13-608F4.5, PACS2, ARK2C, TMEM178A, RHPN1, CLIP3, FAIM2, STOX2,
ETV4, GP1BB, CYP27C1, GAPDHP66, PLEKHO1, RP11-697E2.9, DPP6, OBP2A, COL26A1, CASP9, AC083822.2, GIGYF1, LCAT, RP11-524C21.1, AUTS2, KDM2B, TMEM100, ARID5A, ZNF821, PHF1, DPP10, KMT5C, C2CD4C, CCDC74B, LRCH4,
RP11-347C12.1, SOCS5P2, RP11-407N8.4, MAP2K7, SEMA6C, UPF3A, LYPD1, HOXB6, CSAD, TRDN, EGFL8, UNC5B, ZBTB46, NTN5, TAFA5, CHST1, PI4KAP2, RNF122, MYADM, DXO, RCOR2, ANKRD13B, NPIPB15, CDH20, CFAP251,
CTD-3018O17.5, RP11-440D17.2, EHMT2, RP11-325O24.5, PRSS50, SMO, FIZ1, RP11-261B23.2, MPP3, ARGLU1, JPH4, ZMAT4, ZNF692, FO538757.1, CBX8, SPACA6, CENPT, LCMT2, NR2F2, RP11-834C11.12, MAPK8IP1, UNC5C, DENND6B, PI4KAP1, SEMA4C
